GO term: phospholipase C-activating G protein-coupled receptor signaling pathway
Species: Caenorhabditis elegans
Database: Gene Ontology annotations
Description: A G protein-coupled receptor signaling pathway in which the signal is transmitted via the activation of phospholipase C (PLC) and a subsequent increase in the intracellular concentration of inositol trisphosphate (IP3) and diacylglycerol (DAG). IP3 regulates the opening of calcium channels in intracellular calcium store, leading to the release of calcium into the cytosol. Calcium and DAG activate protein kinase C (PKC), which in turn activates downstream effectors.
Identifier: GO:0007200
Synonyms: G protein signaling, coupled to IP3 second messenger (phospholipase C activating); G protein signalling, coupled to IP3 second messenger (phospholipase C activating); G-protein coupled receptor signaling pathway coupled to IP3 second messenger; G-protein signaling, coupled to IP3 second messenger (phospholipase C activating); G-protein signalling, coupled to IP3 second messenger (phospholipase C activating); phospholipase C-activating G-protein coupled receptor signaling pathway
Parent terms: is a G protein-coupled receptor signaling pathway
Aspect: biological process
Evidence codes: IBA biological aspect of ancestor; IEA electronic annotation; IGI genetic interaction

Genes annotated directly (1):
- dkf-2 (Serine/threonine-protein kinase dkf-2): involved in, IGI with UniProtKB:P21729 PMID:17728253; IBA

Genes annotated directly: involved in, IEA (6):
dgk-1, dgk-3, dgk-4, dgk-5, gpc-2, dgk-2

Genes annotated directly: involved in, IBA (4):
- dkf-1 (Serine/threonine-protein kinase dkf-1)
- itr-1 (Inositol 1,4,5-trisphosphate receptor itr-1)
- ser-5 (G-protein coupled receptors family 1 profile domain-containing protein)
- trhr-1 (Thyrotropin-releasing hormone receptor)
